Transcription factor: Sp1 (trans-acting transcription factor 1) (part 2 of 4)
Species: Mus musculus
Database: TFLink, small- and large-scale evidence

Targets, continued:
Thrap3, Polr2h, Grem2, Wdr62, Tmem116, Taf6l, Arhgef10l, Sar1b, Htatip2, Snx1, Ptpn7, Clic4, Syde2, Calm1, Max, Inca1, Klhl21, Odc1, Mmp15, Trmt13, Gdf9, Hps4, Zfp954, Sec14l5, Mrm2,
Krr1, Uap1, Cers1, Ugp2, Wdr7, Fli1, Ythdf3, Endov, Lta4h, Nubp1, Dcun1d1, Clmp, Bub3, Mrm1, Wdr45, Prpf39, Ckap4, Slc39a3, Acta2, Tubb4b, Pcnx1, Zfp472, Zfp456, Arap3, Ppef2,
Gtf2h3, Rhbdd2, Mfap1b, Rubcn, Trappc11, Aplp2, Egfr, Lhfpl7, Washc2, Cars1, Hadh, Tkt, Rnf149, Rbm33, Rbmx2, Jpt1, Slc35a5, Ephb3, Snx19, Pls3, Chfr, Ipo11, Trpc6, Spcs3, Larp1,
Trmt10a, Gm20715, Ap1ar, Cdpf1, Eif3c, Hira, Mpzl1, Tacc3, Azin2, Ripor3, Gpcpd1, Snu13, Wnt8a, Adam17, Ap1b1, Gltp, Gnb1, Sec61bl, Ect2, Acsl6, Gpx1, Gna13, Hnrnph1, Dnai4, App,
Gm21974, Birc6, Fyco1, Nfkb2, Sec22c, Crebrf, Unc5b, Fmr1, Tmc6, Ssc5d, Akap17b, Psma4, Eef1a1, Ttc5, Nr1d2, Pccb, Wbp2, Pigf, Nkx6-1, Prxl2c, Gripap1, Taf1c, Zswim9, Fancf, Fchsd1,
Son, Cxcr4, Fbxo27, Ptges3l, Jade2, Cpsf4l, Eipr1, Lonrf1, Nsdhl, Syngr2, Lrrc8c, Skap2, Nabp1, Pdxk, Alas1, Naip6, Eloa, Wnt6, Lars2, Ss18l2, Epb41l3, Serpinh1, Sumo1, Pea15a, E4f1,
Cage1, Mgrn1, Kcnb1, Sptssb, Icmt, Gfpt1, Zfp560, Hs3st3a1, Clcn5, Pcnx4, Kdm3b, Copz1, Gk, Slc38a3, Zfp867, Sntb2, H2bc27, Sema5a, Ptpn21, Spire2, Rbm38, Mtcl1, Slc25a38, Slc13a4, Jakmip1,
Dld, Phf21a, Tsen2, Eomes, Tex22, Tent5b, Ddx19b, Ehmt1, Atf4, Aftph, Capns1, Zfp599, E2f2, Isyna1, Rbm17, Spry1, Psmc2, Isca2, Ift56, Dennd10, Tnrc18, Emc7, Socs4, Cisd2, Hspa5,
Acyp1, Tomm40l, Eif1ax, Gpbp1, Ubr5, Sel1l, Lzts2, Ccz1, Ifit2, Casc3, Gpc6, Hnrnpa2b1, Cdk2ap1, Trim32, Tent5a, Fbxo48, Zc2hc1a, A930002H24Rik, Hsd17b12, Urb1, Ndufaf7, Tmeff2, Ypel4, Sbk1, Idh1,
Zeb1, Plec, Celf3, Ints14, Retreg1, Paqr6, Serac1, Fgfr3, Prr14, Cfap100, Plat, Serpinb1a, Trim6, Zbtb44, Stk35, Tmem184b, Rad52, Tmppe, Gan, Rpl7, Pigl, Ndufb11, Ramac, Pan3, Zfp580,
Mrpl27, Sgsm2, Rplp0, Dhx32, Itga5, Usp14, Nav2, Zbtb4, Zswim3, Lpin3, Ppp1r13b, Sf1, Lap3, Kctd8, Cdyl2, Pacs2, Rwdd3, Tlcd2, Trps1, Fastkd5, Limk2, Ago3, Cadm2, Mrto4, Fastkd2,
Dcp1b, Ctla2a, Atp1b3, Zfp280d, Cggbp1, Brat1, Crtc2, Dnajb13, Immp2l, Yae1d1, Tnfrsf14, Sdc1, Map6, Slc39a13, Mast3, Catspere2, Cfap410, Tmem160, Ncaph2, Tshz2, Rexo5, Adk, Usp25, Rspry1, Mlh1,
Cep295, Nxn, Gpr156, Mars1, Dhx9, Cox7b, Elp5, Tfcp2l1, Map1b, Vash2, Zfand2b, Synpo2, Rpl29, Fam53a, Rac1, Otx1, Tmem38b, Tmed6, Psmg4, Pisd, Cdh1, Sowahb, Slc25a29, Gas1, Vps13d,
Slc4a8, Rad23b, Erg28, Atg16l1, Hmgn1, Pcsk7, Tmem87b, Fitm2, Prr12, Dus3l, BC049762, Arl14ep, Fkbp10, Ahcyl2, Nopchap1, Exosc7, Zfp397, Hmgcs1, Ehhadh, Asgr1, Ice1, Aldh18a1, Tec, Ifitm3, Unc13a,
Haus8, Ubqln2, Espl1, Aco1, Smc1a, Dnajc3, Ggact, Pcyt2, Ahsa2, Qpctl, Adarb1, Trim47, Col6a3, Cd1d2, Eme2, Socs6, Akr1b10, Tek, Itga2b, Nipsnap3b, Abcc10, Dram2, Lyl1, Lrrc24, Rnf115,
Nadk, Gfod1, Gpatch2, Arg2, Ccn1, Whr1, Ccdc9, Vgll3, Taf3, Fcf1, Fam53b, Gbp7, Nxph4, Pheta1, Morc4, Slc35e2, Tpcn2, Mdh1b, Abca5, Mettl25, Tnfaip3, Thyn1, Id2, Nt5e, Ppa1,
Mta3, Nfic, Lctl, Vkorc1l1, Rgl3, Ghdc, Csrnp3, Ice2, Hat1, Lias, Ctu1, Gm10722, Bfar, Slc30a4, Il1r1, Ethe1, Supt16, Otulinl, Spsb1, Spryd4, Usp6nl, Fbxo22, Meig1, Fyttd1, Ufm1,
Cluh, Flywch2, Naa60, Arhgap33, Adam15, Trnt1, Accs, Myo7a, Luzp1, Cd2bp2, Trub2, Pacrg, Abca16, Zmat4, Ano10, Rhoh, Actl11, Phgdh, Brf2, Senp3, Ston1, Fbll1, Kif13a, Zdhhc7, Tspan33,
Als2cl, Ackr3, Ubb, Ddx17, Gm20403, Nvl, Exo1, Lemd1, H2bc12, Kars1, Fhip2a, Itprip, Pabir1, Ldah, Gm10643, Sfrp5, Samd13, Brme1, Scaf1, Bace2, Stbd1, Hpcal4, St3gal5, Smim24, Gng5,
Rab7, Isoc2a, Atg13, Ammecr1l, Akap8, 4930519G04Rik, Fbxw8, Map2k7, Grhl1, Afap1l1, Hycc1, Ap5b1, Smim29, Pdhx, Shroom1, Plaat3, Bod1l, Trappc1, Zfand3, Iqcg, Golga5, Anapc1, Sh3glb2, Gpx7, Zfp790,
Rph3a, R3hdm2, Map2k2, Pjvk, Gfus, Ptpn12, Atp2a3, Mkks, Atp6v0d1, Rps25, Polr3g, Prkag1, Poln, Bnip3, Champ1, Tut4, 2610021A01Rik, Olfml2b, Gfap, Slc1a4, Dnajc9, Crispld2, Rmp64, Zcchc14, Zcchc2,
Lrwd1, Cox6a1, Lbx1, Ppp1r11, Hmgn2, L3mbtl3, Bmf, Sh2d5, Dynll2, Ociad1, Ttc23, Zfp398, Rnf128, Crot, Pard3b, Wdr12, Acap3, Pagr1b, Slc25a14, Kcnt2, Wdtc1, Prpf6, Slc25a13, Map3k8, Emsy,
Klhdc9, Dnajb14, Ccdc136, Gm42791, Lrrc28, Gpld1, Enoph1, Snph, Gm10447, Lrrc8a, Pdhb, Bloc1s3, Esrra, Rhpn1, Igfbp4, AA986860, Hnrnpk, Rnf130, Fam120b, Rabl3, Tnf, Mphosph10, Lrr1, U2af1, Zfp408,
Ubxn2b, Zfp865, Dnajb3, Tbc1d1, Impg1, Cep104, Ccdc40, Cul2, Gpr37l1, Cd55, Nfia, Cuta, Lrrc47, Pou3f2, Col19a1, Stard3nl, Lins1, Mkrn2, Rbm25, Hnrnpa3, Mcm4, Ucp2, Wdr81, Ccdc120, Lhx9,
Myl6b, Orc6, Yeats2, Strip2, Msi2, Zfp316, Abhd18, Rab13, Thnsl1, Dync2h1, Garre1, Pop5, Snrnp27, Ankrd50, Nop14, Slc25a45, Atp5f1c, Rfx8, Hoxc10, Mbp, Wdr73, Aqp11, Nup93, Dohh, Snrnp25,
Strbp, Wdr4, Eif2b2, Rheb, Prom2, Dmtn, Ammecr1, Ctse, Phf20l1, Klhl38, Traf7, Trit1, Irs3, Ak1, Tmed10, Dph3, Fdx2, Tent2, Prkcd, Fbxw10, Amotl1, Bri3, Zfp932, Bcl7b, Nup85,
Dmac2l, Ppp2r5b, Tbc1d8b, Zfp592, Snrpd1, Gas2l1, Dennd2c, Atf7, Tnip2, Dgcr8, Rasd2, Glt1d1, Cd53, Taco1, Cdc20, Mettl5, Lyrm9, Yipf3, Wnk1, Pinlyp, Msh3, Abraxas2, Lztr1, Fev, Gse1,
Uxt, Msgn1, Siah1b, Palm3, Srf, Micos13, Tatdn3, Cfap74, Fnbp1, 2010109A12Rik, Hexd, Cers2, Cdk16, Abtb1, Luc7l3, Ccdc88a, Cnmd, H2ac11, Polr3c, Galr3, Hdgfl2, Scara5, Ilf3, Rin3, Vps37d,
Zup1, Azin1, Zfp568, Stk39, Pms1, 2610008E11Rik, Tmem88, Castor2, Rsph9, Rlim, Apold1, Ufsp1, Gtf2b, Esrrg, Fis1, Hmx3, Gm10699, Macrod1, Amdhd1, Cnot3, Noc3l, Abhd14b, Map2k5, Zgpat, Ttll10,
Cemip, Camk2g, Rps27a, Pogz, Tmem147, Gm28043, Zbtb18, Ptpa, Aamp, Bub1, Drg2, Fkbp9, Dnah17, Alg5, Ctsb, Drc5, Mt1, Tgfbr1, St6galnac4, Sdhc, Parl, Scamp1, Desi2, Klhl42, Pfas,
Slc10a7, Eif4e, Pxn, Scn2b, Ggps1, Irx3, Rassf8, Sack1h, B3galnt2, Vps4b, Ap2s1, Sp2, Fhdc1, Uba7, Cradd, Synrg, Tnk2, Cnep1r1, Gm10800, Ddt, Arfgap1, Nr2c1, Malt1, Trdmt1, Hsd17b4,
Mrtfb, Nudt2, Dst, Fchsd2, Txnrd3, Pcolce2, Inka1, Sart3, Zfp365, Miga2, Rnf141, Pid1, Ypel5, Gne, Rab10, Med4, Arhgef40, Kpna6, Ptgfr, Elac1, Ash2l, Uqcc1, Mettl2, Tnfsf12, Hcfc1r1,
Usp2, Clk2, Mbd2, Nek8, Slc39a9, Tcf25, Zbtb42, Gpank1, Uqcrq, Prps1, Zfp386, Atp8b3, Exosc3, Fam3c, Leprot, Cstf2t, Zfp961, Snx32, Mn1, Dnajb9, Cd40, Mad2l1bp, Cntrl, Tubgcp2, Srrm4,
Anapc10, Dlx1, Ech1, Rpl18a, Iffo1, Spata4, Elapor1, Shprh, Gphn, Ifitm2, Lpin2, Stxbp1, Zfp637, Srpk2, Suv39h2, Pcgf6, Ahrr, Lmf2, Nsd3, Bloc1s4, Slc35a2, Stx6, Mrpl2, Actl6b, Smarcal1,
Hmga1, Gdf6, Mat2b, Fahd2a, Mnx1, Rbm19, Zcchc18, Tm9sf3, Kit, Taok2, Ptprg, Rnaseh2a, Ring1, Safb, Ddx52, Dcun1d3, Phlpp1, Gm20422, Stx18, Sec22b, Cdkal1, Zfp36l1, Mocs2, Clcc1, Arid1a,
Cenpl, Ubac1, Tars3, Ube2l6, Ntn1, Tcp11, Akr1e1, Nr2c2ap, Pkig, Kansl1, Grcc10, Uggt1, Frrs1, Setd6, C1d, Rnf10, Oas1b, Parp11, Mia2, Nrxn2, Ano1, Cfap20, Ulbp1, Ppib, Stk3,
Pnn, Ampd2, Sf3a2, Rpl37, Fbxo5, Nup50, Emc3, Fhl1, Itfg2, Osbpl8, Coa5, Mbtps1, Mtor, Rpl21, Phyh, Itgb3bp, Rsu1, Cryab, Tns3, Gm9949, Nhs, Hsdl2, Arl5b, Tmem97, Ubl3,
Pitpnc1, Cited1, Rnf220, Enkur, Tmem19, Aldh2, Pwp1, Supt6, Pdzd7, Akap13, Skic2, Lgals1, Plekha8, Disp1, Lims1, Ank3, Inpp5e, Tmem18, Prrc1, Inpp1, Atad5, Eif2a, Lag3, Mfng, Hccs,
Serinc3, Ints2, Mrps34, Aim2, Rabgap1, Peg3, Scpep1, Msantd3, Ndufv1, Ell2, Rabgap1l, Hmbox1, Psip1, Gm28047, Tpra1, Scamp4, Fgl2, Lhx6, Zfp296, Trim2, Creb3l4, Lancl1, Upf1, Inpp5a, Atf6,
Asb13, Etfrf1, Ccs, Dhodh, Fbxo31, Elovl4, Zic3, Psmc3, Uros, Setd1b, Mocs3, Ctr9, Mettl3, Tlk2, Eif4b, Ankrd12, Bola3, 4930503L19Rik, Fastkd3, Ubxn4, Clec4g, Thra, Commd9, Arhgef5, H2bc4,
Hmces, Aggf1, Pdgfa, Zranb1, Tm2d3, Col14a1, Gucy2e, Rab3c, Coa4, St6galnac3, Mccc2, Cplx3, Nudt13, Cdkn3, Mms22l, Plin2, Meis3, Prickle2, Slc12a2, Nus1, Akr1b1, Extl3, Hnrnpu, Uqcr11, Abl2,
Gcc2, Msh5, Pex5, Cep55, Yipf6, Skic8, Zfp182, Mllt1, Gramd4, Rbks, Garin1b, Lpar1, Atp13a3, Fth1, Nap1l3, Rab3b, Dusp23, Six2, Pxdn, Ywhah, Mtif2, Acad9, Sco1, Dab2ip, Ddx47,
Luc7l2, Sap30, Crabp2, Pbld2, Tmem101, Srfbp1, Atp5f1d, Tpgs1, Spring1, Tmx3, Iqch, Mre11a, Rab3gap2, Msto1, Gm28557, Slc37a3, Pus3, Treml2, Sgpp1, Lamtor4, Tmem127, Gnas, C8g, Prr5l, Pik3cd,
Proca1, Hdhd3, Dlg3, Gstt3, Stxbp4, Tuba1c, Ccnjl, Pgam1, Oaf, Lrrc46, Zfp65, Pfdn5, Fgf5, Mybpc2, Clptm1, Sec24c, Gtf3c6, Actl6a, Irf3, Ndufc1, Faap20, Bzw2, Prickle3, Ddx59, Pex11g,
Chchd1, Emg1, Tmem220, Rhov, Ufsp2, Fgf9, Zfp335, AI987944, Top2a, Ppp1ca, Ppih, Lrrc4b, Baiap2l2, Ruvbl1, Ube2ql1, Tceanc, Shroom3, Pign, Amacr, Ell3, Cyb561, Phldb3, Card6, Ppig, Sptbn4,
Adrm1, Cd93, Uvssa, Fam76a, Teddm2, Schip1, Hspa14, Zfp661, Gatm, Carmil3, Cwc25, Dynlt1, Ip6k2, Stau1, Ttc39c, Wdr1, Mrpl35, Mrps25, Scd2, Smap1, Qser1, Rad1, Slc9a9, Ddx3y, Appl2,
Cmtm3, Adam22, Patz1, Hps5, Emc6, Rras2, Chrnb4, Ddx10, Dcps, Rnf217, Ogn, Rasgrp2, Klf8, Pdxp, Micu2, Cmtm7, Oxld1, Dcbld2, Nfkbid, Slc17a6, Miga1, Sc5d, Ftsj3, Mthfd1, Rap2a,
Bok, Ccdc192, Homez, Akap7, Rrbp1, Gm6034, Phf1, Sox17, Pvr, Cfap69, Stxbp5l, Hspd1, Mpp7, Bclaf1, Pm20d1, Rnaset2b, Ntmt1, Tmem192, Spns3, Zfp1003, Arhgef18, Dnajc25, Pde6a, Snupn, Crip2,
Birc3, Pdf, Zfp672, Eepd1, Zfp13, Tmem9, Lsm14a, Afg2a, Rogdi, Fbln1, Ddx1, Ahnak2, Vti1a, Atl1, Kctd5, Tram1, Faah, Ttc39a, Gorasp1, Rag2, Pigg, Faim, Lcmt1, Ik, Jph4,
H2az2, Eng, Thtpa, Aatf, Mei4, Ccn2, Vars2, Arid2, Cspp1, Lpar4, Zfp958, Vwa3b, Fzr1, Eps15, Ddost, Bcas1, Evi5, Fignl1, Bcl2l2, Banp, A1cf, Stk32c, Cln3, Rasa4, Slc25a3,
Polr1f, Mvk, Nid2, Pex13, Exd1, Sem1, Cep290, Kansl3, Sh3bp1, Mlf2, Camsap1, Aldh9a1, Septin6, Rdh10, Mctp2, Capn2, Alg11, Bahcc1, 4930404H24Rik, Sugp1, Pdlim1, 6330409D20Rik, Oma1, Arrdc4, Bpnt1,
Oxsr1, Rab6b, Akr7a5, Elf5, Shq1, Prune1, Foxo6, Matcap1, Zc3h12a, Mea1, Mtif3, Cyb5d1, Nudcd2, Phf23, Mxd3, Sparc, Slc25a1, Bpifb5, Tor4a, Zwint, Tox, Ghr, Osbpl3, Sv2c, Repin1,
Daam1, Tmem168, Tm2d1, Dtnb, Gdpgp1, Slc38a1, Ptpn13, Agpat5, Cavin1, Procr, Txn1, Mrpl11, Oaz1, Cwc15, Wdr3, Tars1, Lrrc51, Cep72, Mrps27, Tent5d, Nfs1, Mzf1, Prrg1, Rnf145, Ran,
Dpysl3, F2r, Sorcs2, Galnt10, Ifngr2, Dpf2, Tctn3, Cd180, Terb1, Unk, Vps50, Phf19, Mob1a, Elf3, Usb1, Col15a1, Eif5b, Pde10a, Tcp11l2, Ehmt2, Rida, Pgghg, Cox5b, Dusp1, Ephb2,
Wdhd1, Tmem69, Cat, Igsf3, Hnrnpf, Slc38a6, Tbx20, G430095P16Rik, Bcl7c, Plcxd2, Fastkd1, Zfp668, Lmo2, Cdk7, Ncapd2, Nanp, Tmem11, Nsmce4a, Ak7, Prc1, Atxn1l, Pter, Slc30a3, Gm13278, Slc40a1,
Slc38a10, Cwf19l1, Ttc27, Chd6, Lrrcc1, Mrps23, Ppan, Tor3a, Xpnpep3, Bcap31, Ddo, Ttc38, Knl1, Ulk1, Fam227b, Slc26a2, Srsf7, Ppp4r4, Prps1l3, Ero1a, Il1rap, Cyp4f13, Bglap, Nkap, Zfp114,
Apbb1ip, Dhcr24, Rabl6, Fbl, Lrrc73, Kbtbd3, Eif3j1, Vps35l, Atf7ip, Copz2, Pggt1b, Ugdh, Tesk2, Cspg4b, Pitx3, Rps19bp1, Etv3, Tspan8, Ppwd1, Brix1, Cblc, Tcim, Itch, Dnase2a, Dse,
Atp7a, Mettl9, Zcchc8, Atf3, Mdga1, Atg2b, Ppargc1b, Mettl13, Atp5f1a, Macrod2, Gfm2, Pheta2, Celsr2, H2ac13, B3galt5, Pstk, Zfp235, Zfp281, Rpusd2, Cnot11, Rhob, Septin8, Wnt5a, Inf2, Zbtb10,
Scaf8, Adamts17, Otud7b, Kif1b, Grk3, Cep70, Ppp2r5e, Zfyve16, Farp2, Glce, Ublcp1, Bdh2, Larp7, Pds5b, Atp2b4, Secisbp2l, Phf6, Sp9, Ipo4, Pros1, Dpf3, Rprd2, Aph1a, Taf1b, Sgo2,
Zfp418, Adss1, Kif14, Hykk, Trmt44, Magi3, Ankrd44, Ccdc157, Phtf2, Avpi1, Add1, Psme3ip1, Cbx1, Zfp956, Efna3, Gpbp1l1, Spink10, Clpp, Colgalt1, Pycr1, Utp25, Thap3, Hnrnpm, Nup43, Pigx,
Zfpm1, Spns2, Rnf4, Rad51ap2, Uqcrb, Cox4i1, Adgrl1, Lmbrd1, Cd164, Mmp11, Smg1, Lig1, Psmd4, Klhl22, Spc25, Itm2b, Utp18, Eda, Hyal2, Tfcp2, Rhpn2, Ccdc47, Rfc1, Haus5, Cox5a,
C1s1, Fzd1, Ddrgk1, Sptan1, Tmem158, Lyrm4, Atf7ip2, Rnls, Btbd16, Zfp946, Grip1, Tbc1d13, Cdk5, Fam117a, Tmem53, Xpc, Lnpep, Ssmem1, Nt5c, Tasp1, Ddb1, Nphp3, Med28, Mpz, Zfp874a,
Rab12, Hmgcr, Dll3, Wbp1l, Heatr5a, Aurkb, Specc1l, Samd9l, Zfp113, Usp46, Kpna2, Borcs6, Adhfe1, Cnpy4, Mrgprf, Hpca, Mlxipl, Paf1, Alkbh3, Cdk20, Srebf1, Smg5, Gapdh, Nt5c3b, Daxx,
Cript, Eif3g, Dcakd, Fzd10, Zfp738, Cast, Kcnj2, Catsperd, Otud6b, Zfp458, Trappc5, Brd3, Hsf3, Pin4, AU041133, Tesk1, B4gat1, Myl6, Iars2, Il10ra, Mical2, Arpc1a, Pias4, Elmo1, Slc68a2,
Rangrf, Ift22, Prkd3, S100a11, Kif24, Spdya, Gm8113, Cbfa2t3, Crlf2, Col13a1, Bmp7, Ccdc32, Tmed1, Klhl20, Sun1, Zfyve26, Isy1, Mnat1, Lpin1, Acss1, Spink1, Cdv3, Cfap46, Nusap1, Napepld,
Pdia5, Atxn3, Cdk9, Zfp810, Hdac6, Ccne1, Chgb, Prr19, Naglu, Coq10b, Ctnnb1, Fam72a, Zfand6, Pwwp2a, Xrn1, Zfp94, Fbxl9, Unc13b, Zfat, Acin1, Apol7a, Atg7, Chek2, Zswim8, Zc4h2,
Fbxl4, Fabp6, Tubgcp3, Tln1, Per3, Ttyh2, Colec11, Psmd12, Bmpr2, Rbm3, Col27a1, Nsa2, Zic4, Lef1, Pdcd10, Rpl13, C2cd2, Ankrd13d, Aldh1a3, Sf3a1, Hgfac, Aifm1, Plekhg2, Setd3, Vps29,
Ttll9, Garem1, Zfp444, Mrps21, Lcorl, Irf2bp1, Eprs1, Arid4a, Abracl, Slc46a3, Stk32a, Akain1, Rhoq, Vps13c, Grap2, Rhoa, Sh3glb1, Tspan4, Tbxas1, Mrpl48, Smoc1, Csf3, Gch1, Zfp110, Mapre2,
Lefty1, Fnip2, Prdx1, Tpst1, Ankrd17, Acer2, Dnajb2, Ccdc22, Nfil3, Rbms1, Ivl, Dolpp1, Emc8, Rnf113a2, Zmat1, Efhd1, Rbm7, Hsd17b8, Alms1, Nup133, Rbm47, Rhobtb1, Vps37b, Rbm22, Tcta,
Lmtk3, Ing2, Nab1, Dnajc22, Rps11, Zscan21, Rpap1, Stoml1, Igsf8, Ankrd37, Lig3, Pip4k2a, Bmp4, Atrx, Prr11, Stat3, Kif22, Atp10d, Mier2, A930033H14Rik, Fam237b, Rpl22, Mepce, Derl2, Cbx2,
Prrt3, Cbarp, Tmem86a, Lamtor5, Iah1, Zfp703, Lin37, Melk, Neurl2, Vamp8, Hapln1, Sfxn1, Sec61a2, Hapln4, Zmat5, Sf3b2, Pomt1, Canx, Zkscan8, Pou5f1, Atp11b, Ccnd2, Myo6, Atp7b, Mroh1,
Kcnip3, Nkiras2, Slc25a17, Lrrn4, Cdca7l, Plcg1, Trmt61a, Gm14326, Stx12, Trim25, Hmgn5, 1700003F12Rik, Unc119b, Rbis, Josd1, Ncam1, Zfx, Grb7, Serf1, Ptprn, Fhip1b, Rin2, Fads1, Dnm3, Rbck1,
Vps54, Rita1, Acad12, Asic4, Slc2a1, Tmem125, Zfp51, Zfp280b, Ror2, Acad8, Prmt3, Ube2q1, Gm43720, Mecr, Tnpo3, Tor1aip1, Ubtd2, Rgcc, Kctd13, Actr8, Niban1, Surf6, Tsc22d2, Nhlrc3, Mob4,
Ctbp1, Scgb1c1, Ccdc107, Adamtsl4, Clk4, Rbms2, Med10, Kmt2b, Atp2b1, Cdc42, Gabra6, Ifnar2, Pank2, Hint1, Smtnl1, Pou2f2, Mrps35, Plxna1, Dlc1, Zfp1004, Mms19, Nufip2, Pkm, Rrp9, Cyp7b1,
Abcb4, Pomgnt1, Ints8, Mrm3, Pts, Nol7, Ferry3, Plcb1, Panx3, Cul4b, Strap, Slc6a6, Plgrkt, Tmem50b, Mmp9, Chaf1b, Parp10, Zfp383, Plk4, Pofut1, Supt3, Stk17b, Pop4, Notum, Yipf1,
Mybphl, Cnot12, Mdn1, Chd3, C2, Cstf2, Snrpa, Fbxo11, Cst3, Tmem126b, Nmd3, Atosa, Fpgs, Eef1akmt1, Zfp410, Rpl26, Scrn1, Esrrb, Dcaf7, A330017A19Rik, Dimt1, Lsm14b, Ndufa10, Noc4l, Vwa8,
Tgfb1i1, Ppfia1, Gsto1, Cep43, Mapk9, Axl, Tcof1, Echs1, Arrdc2, Gria3, B3galt6, Zfp940, Arhgef17, Cyp4f16, Osbp, Xk, Ccser2, Rere, Ddx42, Gata3os, Plppr2, Psme1, Ift38, Psmb1, Crtc1,
Ccdc18, Zfp35, Wiz, Tfeb, Zfp622, Tmem106c, Cdca2, Tor2a, Ddb2, Pank1, Fbxo21, Got2, Cct8, Abhd11, Zfp184, Uck2, Secisbp2, Ache, Atp8b5, Dnajc30, Sp140l2, Rnf8, Capn1, Pdcd4, Stard13,
Tmsb4x, Bcl2l13, Commd10, Crbn, Rtca, Ptma, Gm10717, Hepacam2, Klhl7, Alg6, Kifc2, Maml3, Nckipsd, Slc25a20, Uba52, Pramel12, Taf13, Tjp1, Tk2, Tent4a, Copg1, Garnl3, Erc1, Slc6a8, Brd7,
Zcrb1, Anks6, Dnajc27, Atxn7l3b, Mknk1, Ltbp1, Tmem219, Yjefn3, Tom1l2, Sncb, Gid4, Prpsap2, Myod1, Coq9, Lbp, Tob1, Tmem35b, Alg10, Izumo1, Stil, Pus7, Endog, Ggt1, Twf2, Ttc17,
Gphr, Prph, Kpnb1, Dmxl2, Pim3, Ada, Adnp, Shc4, Tiprl, Zscan2, Men1, Eef2kmt, Lrrc17, Gtpbp10, Shcbp1l, Plxnb1, Anapc7, Smim17, Prtg, Brsk1, Ndufb8, Pdcd2, Zfp287, Uck1, Rps13,
Srbd1, Hars2, Mettl8, Cacnb1, Rasa3, Ing5, Ciao1, Chd7, Spata2, Dok4, Smim14, Vsir, Cog3, Eva1c, Pigt, Polr3h, Mbnl1, Bap1, Kat8, Doc2g, Tmem68, Cenpu, Gnao1, Fbxl6, Atad2,
Dusp6, Hps1, Pou6f1, Ccdc17, Irf2, Jund, Vps9d1, Pcdh10, Zfp688, Niban2, Pcif1, Gosr2, Crocc, Adck1, H1f5, Dcun1d5, Slc35g2, Lonp2, Ptpn11, Alcam, Tcea1, Mrpl36, Bsg, Crlf3, Ciapin1,
Rpl41, Hoxd1, Fkbp1a, Tpgs2, Cpsf4, Plau, Esrp1, Btbd8, Cdadc1, Mon2, P2ry2, Nop53, Brd1, H2ac21, Zfp526, Rbp2, Cog8, Tceanc2, Zfp809, Msmo1, Skp2, Wnt11, Ankrd13a, Zfand5, Vdac1,
Mmachc, Tsr3, Tmbim1, Rngtt, Tmem163, Tmem208, Gm9776, Slc27a3, Tbc1d17, Ntaq1, Setdb1, Arnt, Slc30a2, Aff1, Trp53rka, H2bc7, Ergic3, Rbm12, Tmod2, Pank4, Mgst1, Psma1, Gja1, Sec11c, Magohb,
2310057M21Rik, Rab11fip4, Sf3b6, Tbcc, Psmd1, Nubpl, Gm14443, Eif3e, Snca, Mterf4, Tsc1, Gpr158, Rfxank, Krabd3, Slc2a4, Fancm, Ctnnal1, Slc2a3, Mrpl20, Tlr1, Polr3f, Apba3, Clu, Pus7l, Fbxw17,
Phf11, Gramd1c, Plekhj1, Dnm1, Uchl5, Slco3a1, Ebpl, Nradd, Zfp764, H2ac12, Pals1, Yars1, Cul9, Cdc37, Pcmt1, Auh, Adgra1, Klhl28, Coq6, Prr5, Zfp759, Tmem109, Sir2l1, Hars1, Zfp994,
Zfp217, Skic3, Slc35f5, Eed, Bud31, Pam, Ino80d, Tmpo, Slc2a12, Stard10, Cep85l, Atg4b, Poli, Pck2, Rrn3, Gm42688, Jun, Map2k3, Tmem229a, Pigz, Rbm42, Vezt, Dusp7, Bloc1s1, Rapgef4,
Elof1, Srrm2, Hsdl1, Top1, Rps15, Prkcz, Fimp1, Fam149a, Marchf8, Ier3ip1, Atp12a, Dact2, Abi2, Ralgapb, Mc1r, Hhex, Adamtsl2, Rftn1, Mdp1, Krit1, Tspo, Tchp, Anxa4, Slbp, Nxt1,
Kif11, Fhl2, Nucks1, Plxnc1, Clcn7, Thap12, Plpp6, Ngly1, Umps, Zfp267, Slmap, Gm20449, Suv39h1, Gm10941, 1700069L16Rik, Cops4, Ccdc138, Trip13, Mrpl37, Bnip2, Apeh, Tgfbr2, Plbd2, Naaa, Ccny,
Naa50, Gucd1, Aup1, Stard3, Rbbp7, Camk2n1, Ep400, Pdk4, Lrrc15, Csnk2a2, Zdbf2, Hlf, Dus4l, Fam135a, Pnkd, Ntpcr, Lamp1, Tead3, Glo1, Rbm11, Tusc3, Dnah1, Nim1k, Rsrc1, Uba1,
Serpinb6a, Cdkn2d, Cblb, H2ac4, Sorbs2, Lamtor3, Chic2, Trmt10c, Spag4, Lmtk2, Tmem243, Lrrk2, Fbxl7, Otud5, Cep95, Taf9, Coq4, Ift54, Nfkbie, Natd1, Pmpcb, Mfsd1, Akr1b8, Marchf1, Fanca,
Maco1, Psmc6, Gm14410, Hectd2, Nudt8, Zfp2, Uqcrfs1, Lbhd2, Nav1, Gls2, Tefm, Spryd7, Eml3, Lmo7, Sanbr, Rap2c, Mboat7, Copb2, Fcho2, Smim3, Fryl, Fam219a, Apbb3, Dhrs3, Or2at4,
Pwp2, Fbh1, Ciart, Syt14, Bace1, Nacc2, Nphp4, Gata3un, Gprc5b, Opn3, Ormdl1, Fbln2, Atraid, Ubr3, Bcar3, Mical1, Cttn, Rrp1b, Camk1g, Sin3a, Tmx1, 4933430I17Rik, Cd24a, Ppfibp1, Cdkn2a,
Tcf3, Tfip11, Sfrp2, Terf2ip, Paip2, Tfe3, Pals2, Samd15, Pex7, Dad1, Cops6, Stard7, Chsy3, Reps2, Gng12, Cpq, Zfp74, Clk3, Zfr, Tcea2, Pyurf, Rbmxl1, Kdm2b, Jag1, Ccdc14,
Kcnn1, Vac14, Thnsl2, Ginm1, Cbx4, Poll, Hsp90b1, Iftap, Smyd2, Ccdc25, BC025920, Akt2, Lgr4, Rasl11a, Dusp11, Zfp58, Scnm1, Cers4, Osr2, Casp6, Mcub, Lmln, Trpm4, Mid1, Snai2,
Tmem161b, Odf2, Cert1, Chm, Klhl15, Thop1, Timm8b, H2bc14, Abcb8, Dusp28, Fam216a, Mief1, Ptcd1, Tmem205, Dcaf15, Sp7, Ext1, Syne3, Litaf, Tmem143, Gfm1, Polr1d, Phtf1, Ttc1, Bltp3b,
Rchy1, Eml5, Rex1bd, Sgf29, Tyro3, Ighmbp2, Hnrnph3, Btf3l4, Syt11, Ptprn2, Cibar2, Trpm8, Ccno, Trim23, Cideb, Ndufs7, Dbt, Alox8, Fdps, Cinp, Zfp974, Ap1m1, Nt5m, Cidea, Cnga3,
Ube2d3, Rras, Kyat1, Wipf1, Ulk3, Ndfip2, Ttll11, Cnpy2, Fdxacb1, Smarcd1, Ank2, Pcgf1, Swt1, Vamp5, Ccndbp1, Rnf111, Luc7l, Pam16, Stx1b, Naa38, Gdf1, Cenpe, Gon4l, Zfp511, Dysf,
Pih1d1, Elp2, Deptor, Prpf38a, Medag, Zyx, Scrn3, Fam219b, Olig2, Slx1b, Ano8, Acat1, Ncaph, Fbxo9, Mycl, Ppp1r14b, Znhit2, Kiaa0895, Tcf15, Dcaf12, Dmrta1, Cdk4, Slc10a3, Tmem62, Ahi1,
Itpr3, Klhdc3, Marf1, Cfap44, Cntnap5c, Fzd7, Hs1bp3, Rfx2, Commd5, Dnajc14, Pdp2, Ift88, Rplp2, Grb2, Tnfaip6, Zfp788, Agfg1, Por, Tnfaip8, Nxpe3, Rell2, Aldh7a1, Emilin2, Chd4, Rnf126,
Zmym6, Zfp512b, Rbfox2, Tsku, L3hypdh, Gdnf, Cptp, Acly, Chst12, Nfkbiz, Asb4, Fgfr1, Orai3, Plxna3, Errfi1, Il4, Casz1, Epc1, Hcn3, Mak16, Dapk2, Cpt2, Mpp1, Pbx4, Or2b11,
Tceal8, Crk, Plekhb1, Nfib, Taf7, Gpkow, Gfi1b, Wipf2, Usp24, Zmym3, Hsd17b10, Ptgs2, Hp1bp3, Syne4, Ltv1, Gm10549, Gm26938, Sh3bp2, Supt20, Rgma, Ipo5, Clptm1l, Dcp2, Cabin1, Tomm70a,
Cdk5rap2, Lactb, Whrn, Adh5, Wdr82, Pds5a, Sinhcaf, Ubr4, Mmgt1, Slfn14, Tm9sf1, Pglyrp2, Etfdh, Lzic, Ctdnep1, Reep2, Gm20503, Dr1, Cxxc5, Dnttip1, Irf8, Arf6, Dyrk1b, Mcee, Fto,
Got1, Tigd3, Pole4, Zzz3, Eif2ak3, Rbm4, Six5, Efnb2, Tpm1, Ntan1, Ngdn, Mpdu1, Cdca4, Klc3, Jakmip2, Mphosph6, Cyp2j6, Tor1aip2, Psmc4, Il18rap, 4930523C07Rik, Mcrs1, Mcm7, Wdr26, Nme6,
Tle4, Crybg1, Dock7, Smox, Abcc4, Hpf1, Shank3, Cdc42bpg, Rprd1b, Aldh1l1, Zbed3, Eme1, Gucy1b1, Asb7, Zc3h13, Ddx39a, Insl6, Ube2j1, Ppif, Vma21, Ermardl2, Evi5l, Loxl1, Prpf4b, Ipo7,
Casp3, Hist1h2ap, Usp15, Cdca8, Zbtb7c, Lyar, Nherf1, Yif1a, Rgmb, Dlx2, Atp6v0c, Smpdl3b, Psen2, Rps27l, Rest, Chtop, Sap30bp, Tmf1, Derl1, Phc3, Pole, Tyw5, Col4a5, Zfp420, Arih2,
Hdac7, Tmem120b, Dhx34, Zdhhc18, Dus1l, Cx3cl1, Cox7c, Pa2g4, Zbtb33, Kctd3, Wdr59, Igfbp3, Fbxo47, Myl12b, Trappc2l, Gbx2, Gna12, Slc1a5, Fetub, Kantr, Eef2, Cc2d1b, Pofut2, Mettl1, Ctdp1,
Coro2b, Rfesd, Naxd, Cln5, Wsb1, Me3, Dach2, Acy1, Zbtb9, Cyyr1, Mrpl13, Fam161b, Med21, Smad2, Spaca9, Oit3, Gm6871, Amigo3, Cuedc1, Txnrd2, Unc50, Parp4, Slc4a2, Rnf169, Gpd2,
Neu3, Lama5, Mrrf, Fem1a, Impact, Atf1, Vav1, Arc, Washc1, Kdelr1, Eif4e2, Rcc1l, Zfp692, Cd80, Smyd5, Aspm, Cgrrf1, Gm20431, Mrpl28, Akap9, Abtb3, Wdr5, Lrrc40, Mex3c, Bag4,
Echdc1, Efl1, Lyzl4, Mterf2, Tagln2, Sec13, Atp11c, Nudt6, Atp6v1a, Islr2, Tmem170b, Slc35a1, Wasf2, Psme4, Ccdc184, Trank1, Rnf5, Rhobtb2, Sympk, Qtman, Rce1, Lztfl1, Rasl12, Cpap, Kcnn2,
D17H6S53E, Cpsf1, Jcad, H2-T24, Eci1, Cenpm, Keap1, Gclc, Tcn2, 4933424G06Rik, Trib3, Kcnn3, Cfap65, Fam111a, Derl3, Pi4ka, Sppl2b, Ccdc77, Has3, Rufy1, Mtg1, Cep89, Thsd1, Cenpp, Foxc2,
Sugp2, Nod1, Ier5l, Lamtor2, Ndufb6, Aar2, Tex14, Ap4e1, Tasor, Iws1, Ripply1, Pfkfb2, Ppp1cb, Sema6d, Rpl10, Nob1, Cep128, Lancl2, Cul5, Gli1, Mrfap1, Mto1, Efcab6, Spa17, Slain1,
Mrps9, Selenok, Ap2m1, Eif3m, Sema6b, Ptp4a1, Insig2, S100a2, Xndc1, Hnrnpul1, Prorsd1, Cebpa, Heyl, Phldb1, Stard9, Atg14, Tmem71, Slc5a2, Zscan10, Dnajc11, Frmd4a, Nsmce2, Lurap1l, Dnajc28, Gstp2,
Zfp787, Zfp276, Ppfibp2, Spcs1, Pcyox1, Ankle1, Gpr153, Plaur, Anapc11, Gstt2, Ddx54, Tpi1, Ctcf, Ube2e3, Stxbp6, Gnai3, Ints1, Sfpq, Psmb5, Mpl, Vcf2, Scg3, Dhtkd1, Insyn1, Dph2,
Bloc1s2, Spef1, Ubl5, Sh3gl3, Frzb, Nup153, Rps5, Rufy3, Arl6ip1, Bbs4, Syne1, Cebpb, Cln8, Tpcn1, Cers5, Prpf38b, Riok3, Grn, Xkr4, Edf1, Aptx, Styk1, Itga1, Phactr4, Esco1
